PMC3253802-pone.0029922.s001.pdf-28-STK17B STK17B
Homo sapiens, Enrichr library Rummagene kinases

Study: PMC3253802
Set type: gene sets mined from supplementary tables of open-access papers
Resource: https://rummagene.com/

Genes (32):
- LILRB5 (leukocyte immunoglobulin like receptor B5)
- FCN2 (ficolin 2)
- SLC16A3 (solute carrier family 16 member 3)
- IL1B (interleukin 1 beta)
- FCN1 (ficolin 1)
- FOLR3 (folate receptor gamma)
- LILRB1 (leukocyte immunoglobulin like receptor B1)
- LILRA6 (leukocyte immunoglobulin like receptor A6)
- SERPINB2 (serpin family B member 2)
- FPR1 (formyl peptide receptor 1)
- CAMP (cathelicidin antimicrobial peptide)
- PYHIN1 (pyrin and HIN domain family member 1)
- LILRB2 (leukocyte immunoglobulin like receptor B2)
- SIGLEC14 (sialic acid binding Ig like lectin 14)
- IL18RAP (interleukin 18 receptor accessory protein)
- AQP9 (aquaporin 9)
- CD37 (CD37 molecule)
- LILRA2 (leukocyte immunoglobulin like receptor A2)
- CD177 (CD177 molecule)
- HSH2D (hematopoietic SH2 domain containing)
- LILRA3 (leukocyte immunoglobulin like receptor A3)
- LILRA4 (leukocyte immunoglobulin like receptor A4)
- MNDA (myeloid cell nuclear differentiation antigen)
- FOLR2 (folate receptor beta)
- RETN (resistin)
- BLK (BLK proto-oncogene, Src family tyrosine kinase)
- LILRA1 (leukocyte immunoglobulin like receptor A1)
- CD19 (CD19 molecule)
- MGST1 (microsomal glutathione S-transferase 1)
- LYZ (lysozyme)
- RGR (retinal G protein coupled receptor)
- SIGLEC5 (sialic acid binding Ig like lectin 5)
